TPI1P2 (Homo sapiens): relations recorded in curated interaction databases

TPI1P2 interacts with TPI1 (BioGRID) [PMID 33961781].